# RAB30-DT

Organism: Homo sapiens
Source: Enrichr library lncHUB lncRNA Co-Expression
Set type: genes whose expression correlates most with the named gene across public RNA-seq samples
Resource: https://amp.pharm.mssm.edu/lnchub/

Genes (100):
- AGBL5 (AGBL carboxypeptidase 5)
- ANAPC15 (anaphase promoting complex subunit 15)
- ANKRD49 (ankyrin repeat domain 49)
- ATP5IF1 (ATP synthase inhibitory factor subunit 1)
- ATP5MF (ATP synthase membrane subunit f)
- ATP5MG (ATP synthase membrane subunit g)
- ATP5MJ (ATP synthase membrane subunit j)
- ATP5MK (ATP synthase membrane subunit k)
- BANF1 (barrier to autointegration nuclear assembly factor 1)
- BORCS8 (BLOC-1 related complex subunit 8)
- C11orf71 (chromosome 11 open reading frame 71)
- C11orf98 (chromosome 11 open reading frame 98)
- C19orf53 (chromosome 19 open reading frame 53)
- C2orf68 (chromosome 2 open reading frame 68)
- CATSPERH (catsper channel auxiliary subunit eta)
- CCDC142 (coiled-coil domain containing 142)
- CCDC73 (coiled-coil domain containing 73)
- CCDC90B (coiled-coil domain containing 90B)
- CEP295 (centrosomal protein 295)
- CHCHD1 (coiled-coil-helix-coiled-coil-helix domain containing 1)
- CHORDC1 (cysteine and histidine rich domain containing 1)
- COA4 (cytochrome c oxidase assembly factor 4 homolog)
- CWC15 (CWC15 spliceosome associated protein)
- DNAH14 (dynein axonemal heavy chain 14)
- DNAJC19 (DnaJ heat shock protein family (Hsp40) member C19)
- DNAJC30 (DnaJ heat shock protein family (Hsp40) member C30)
- DPM3 (dolichyl-phosphate mannosyltransferase subunit 3, regulatory)
- DPY30 (dpy-30 histone methyltransferase complex regulatory subunit)
- DUSP28 (dual specificity phosphatase 28)
- DXO (decapping exoribonuclease)
- E2F5 (E2F transcription factor 5)
- EED (embryonic ectoderm development)
- FMC1 (formation of mitochondrial complex V assembly factor 1)
- HIKESHI (heat shock protein nuclear import factor hikeshi)
- IFT25 (intraflagellar transport 25)
- IMMP1L (inner mitochondrial membrane peptidase subunit 1)
- INO80B (INO80 complex subunit B)
- INO80B-WBP1 (INO80B-WBP1 readthrough (NMD candidate))
- KRTCAP2 (keratinocyte associated protein 2)
- LBHD1 (LBH domain containing 1)
- LEKR1 (leucine, glutamate and lysine rich 1)
- LIPT2 (lipoyl(octanoyl) transferase 2)
- LRTOMT (leucine rich transmembrane and O-methyltransferase domain containing)
- LSM8 (LSM8 homolog, U6 small nuclear RNA associated)
- MCMDC2 (minichromosome maintenance domain containing 2)
- MEMO1 (mediator of cell motility 1)
- METTL5 (methyltransferase 5, N6-adenosine)
- MIX23 (mitochondrial matrix import factor 23)
- MRPL20 (mitochondrial ribosomal protein L20)
- MRPL48 (mitochondrial ribosomal protein L48)
- MRPL53 (mitochondrial ribosomal protein L53)
- MRPS15 (mitochondrial ribosomal protein S15)
- MRPS21 (mitochondrial ribosomal protein S21)
- MTHFD2L (methylenetetrahydrofolate dehydrogenase (NADP+ dependent) 2 like)
- NDUFA3 (NADH:ubiquinone oxidoreductase subunit A3)
- NDUFAF8 (NADH:ubiquinone oxidoreductase complex assembly factor 8)
- NDUFB1 (NADH:ubiquinone oxidoreductase subunit B1)
- NDUFS8 (NADH:ubiquinone oxidoreductase core subunit S8)
- NDUFV2 (NADH:ubiquinone oxidoreductase core subunit V2)
- PET100 (PET100 cytochrome c oxidase chaperone)
- PFDN6 (prefoldin subunit 6)
- POP5 (POP5 ribonuclease P/MRP subunit)
- PPP1R35 (protein phosphatase 1 regulatory subunit 35)
- PTRHD1 (peptidyl-tRNA hydrolase domain containing 1)
- RBIS (ribosomal biogenesis factor)
- RFXANK (regulatory factor X associated ankyrin containing protein)
- ROMO1 (reactive oxygen species modulator 1)
- RPP21 (ribonuclease P subunit p21)
- RWDD3 (RWD domain containing 3)
- SCAND1 (SCAN domain containing 1)
- SDHAF2 (succinate dehydrogenase complex assembly factor 2)
- SELENOH (selenoprotein H)
- SMIM26 (small integral membrane protein 26)
- SMIM8 (small integral membrane protein 8)
- SPATA24 (spermatogenesis associated 24)
- SS18L2 (SS18 like 2)
- TAF1D (TATA-box binding protein associated factor, RNA polymerase I subunit D)
- TIMM8B (translocase of inner mitochondrial membrane 8 homolog B)
- TMEM126A (transmembrane protein 126A)
- TMEM126B (transmembrane protein 126B)
- TMEM14B (transmembrane protein 14B)
- TMEM179B (transmembrane protein 179B)
- TMEM223 (transmembrane protein 223)
- TMEM234 (transmembrane protein 234)
- TMEM256 (transmembrane protein 256)
- TMEM258 (transmembrane protein 258)
- TPRKB (TP53RK binding protein)
- TRIR (telomerase RNA component interacting RNase)
- TRPT1 (tRNA phosphotransferase 1)
- TSLIG1 (tRNA splicing ligase complex subunit 1)
- TTC32 (tetratricopeptide repeat domain 32)
- TZMP1 (transition zone microprotein 1)
- UQCC3 (ubiquinol-cytochrome c reductase complex assembly factor 3)
- UQCC6 (ubiquinol-cytochrome c reductase complex assembly factor 6)
- USE1 (unconventional SNARE in the ER 1)
- ZFPL1 (zinc finger protein like 1)
- ZNF691 (zinc finger protein 691)
- ZNG1B (Zn regulated GTPase metalloprotein activator 1B)
- ZNHIT2 (zinc finger HIT-type containing 2)
- ZSCAN16 (zinc finger and SCAN domain containing 16)
